Organism: Homo sapiens
Source: miEAA, miRWalk GO mature

microRNAs (17):
hsa-miR-135b-5p, hsa-miR-23b-3p, hsa-miR-30c-5p, hsa-miR-20a-3p, hsa-let-7b-5p, hsa-miR-98-5p, hsa-miR-192-5p, hsa-miR-205-5p, hsa-miR-10b-5p, hsa-miR-370-3p, hsa-let-7e-5p, hsa-let-7a-5p, hsa-miR-146a-5p, hsa-miR-193b-3p, hsa-miR-26b-5p, hsa-miR-204-5p, hsa-miR-33a-5p

microRNA set: GO0045124 regulation of bone resorption
